# ANAGRELIDE

Organism: Homo sapiens
Source: Probes & Drugs

Targets (6):
- KMT2A (lysine methyltransferase 2A): biochemical pActivity 4.7
- MEN1 (menin 1): biochemical pActivity 4.7
- P2RY12 (purinergic receptor P2Y12): biochemical pActivity 5.98
- PDE2A (phosphodiesterase 2A): biochemical pActivity 4.47
- PDE3A (phosphodiesterase 3A): inhibitor; biochemical pActivity 7.18
- PDE3B (phosphodiesterase 3B): inhibitor; biochemical pActivity 7.18; drug target
